ca1
Homo sapiens, Harmonizome dataset GeneRIF Biological Term Annotations

carbonic anhydrase I. Carbonic anhydrases (CAs) are a large family of zinc metalloenzymes that catalyze the reversible hydration of carbon dioxide. They participate in a variety of biological processes, including respiration, calcification, acid-base balance, bone resorption, and the formation of aqueous humor, cerebrospinal fluid, saliva and gastric acid. They show extensive diversity in tissue distribution and in their subcellular localization. This CA1 gene is closely linked to the CA2 and CA3 genes on chromosome 8. It encodes a cytosolic protein that is found at the highest level in erythrocytes. Allelic variants of this gene have been described in some populations. Alternative splicing results in multiple transcript variants. [provided by RefSeq, May 2014] (NCBI Entrez Gene Database, 759)

Set type: biological term
Association: gene-biological term associations from literature-supported statements describing functions of genes
Measurement: association by literature curation

Genes (31):
ABL1 ADCYAP1 ALDOA APEX1 APOE APP APPL1 BCL11A CA1 CALB2 CHRNA3 CHRNA4 CHRNB2 CREB1 FOLH1 GCK GCKR GRIA2 GRM2 GRM3 HSPA5 HTR1A KCNJ6 PPIA PSEN1
PTGS2 RTN4R SLC1A2 SLC1A3 SYN1 TRPV1
